# phosphatidylinositol dephosphorylation (GO:0046856)

Organism: Caenorhabditis elegans
Source: WormEnrichr library Coexpression Predicted GO Biological Process 2018
Set type: genes predicted for the term from their co-expression with genes already linked to it

Genes (200):
crml-1, K12D12.5, xpf-1, unc-71, pole-1, lin-41, mre-11, acly-2, rict-1, kin-18, vab-1, T05H10.1, wrn-1, kin-4, gla-3, tbc-9, cept-2, polq-1, daf-2, mel-28, ocrl-1, pigk-1, ubr-1, gld-4, R06F6.8,
clh-6, ints-2, hecd-1, psme-4, apc-17, dagl-2, clk-2, sqv-5, pms-2, hira-1, ubr-5, sinh-1, gld-1, sqv-6, let-363, ikke-1, ima-2, mtm-6, T04A8.7, lin-23, kca-1, sin-3, par-4, orc-1, sqv-1,
puf-3, unc-40, C01F1.6, hipr-1, zyg-11, cpg-1, vps-51, csr-1, cgh-1, mrp-7, tat-3, cin-4, rabx-5, met-2, rme-2, atl-1, vps-35, egg-4, pde-2, ani-2, hcp-1, phka-1, usip-1, nprt-1, npp-14,
glp-1, lex-1, cdc-48.1, npp-6, ttc-7, phkb-1, K04C1.5, gfat-1, osm-3, vps-54, cyp-31A2, ego-1, depd-5, sart-3, smgl-1, dro-1, efa-6, smc-4, hrde-1, rde-1, pygl-1, cyld-1, klp-19, luc-7L3, gei-17,
catp-6, pgap-1, tdc-1, nos-1, rod-1, mut-7, tpp-2, tra-2, inpp-5K, snf-6, eel-1, dab-1, pold-1, lat-1, msh-6, cul-3, mrp-4, npp-10, ect-2, M04F3.5, nhl-2, zyg-9, ints-1, R05D3.12, F46F11.1,
unc-16, npp-7, cogc-1, ced-5, nfx-1, srgp-1, mdt-17, trpp-8, letm-1, farl-11, lin-36, lin-45, F25G6.9, hpo-11, unc-26, cpg-2, let-711, mlst-8, gfat-2, uba-2, chc-1, ufd-3, rpn-2, efl-2, dhc-1,
fln-1, elli-1, rin-1, usp28, ntl-2.2, sep-1, par-3, marc-6, rme-8, uba-1, him-6, vps-11, cmtr-1, F30F8.10, vha-7, dhhc-8, puf-5, xpd-1, rrf-3, ima-1, let-765, tbcd-1, msh-5, drp-1, syx-18,
rtel-1, cand-1, glh-2, sel-5, him-1, dna-2, npp-9, pup-2, hsp-90, mut-14, cye-1, puf-8, aka-1, gex-3, F26F2.7, rga-3, F44E7.4, ZK973.1, sax-7, F22G12.4, pifk-1A, nmy-2, ced-3, mrck-1, natc-1
